Organism: Caenorhabditis elegans
Source: WormEnrichr library Phenotypes WormBase 2018
Set type: genes associated with a phenotype

Genes (24):
- unc-86 (Transcription factor unc-86)
- che-2 (WD_REPEATS_REGION domain-containing protein)
- inpp-5K (Inositol polyphosphate 5-phosphatase)
- vab-3 (Paired box protein 6 homolog)
- him-7
- eri-3 (Reverse transcriptase domain-containing protein)
- fer-6
- swm-1 (Serine protease inhibitor swm-1)
- daf-10 (Intraflagellar transport protein 122 homolog)
- him-5 (High Incidence of Males (increased X chromosome loss))
- mib-1 (RING-type domain-containing protein)
- him-4 (EGF-like domain-containing protein;Ig-like domain-containing protein)
- che-3 (Cytoplasmic dynein 2 heavy chain 1)
- him-2
- him-6 (RecQ-like DNA helicase blm-1)
- him-3 (HORMA domain-containing protein)
- him-1 (Structural maintenance of chromosomes protein 1)
- fer-1 (C2 domain-containing protein;Sperm vesicle fusion protein fer-1)
- mus-101 (BRCT domain-containing protein)
- folt-1 (Folate transporter 1)
- him-8 (C2H2-type domain-containing protein)
- cgh-1 (ATP-dependent RNA helicase cgh-1)
- prg-1 (Piwi-like protein 1)
- xpf-1 (DNA repair endonuclease XPF)

Gene list: male fertility reduced WBPhenotype:0000863
